Organism: Caenorhabditis elegans
Source: Gene Ontology annotations
Aspect: biological process
Evidence codes: IDA direct assay

Genes annotated directly (2):
- bub-1 (Mitotic checkpoint serine/threonine-protein kinase bub-1): involved in, IDA PMID:25987605
- bub-3 (Mitotic checkpoint protein bub-3): involved in, IDA PMID:25987605

Complexes and other annotated entities (1):
- Bub-1-Bub-3 complex: involved in, IDA PMID:25987605

GO term: Bub1-Bub3 complex localization to kinetochore
A cellular protein complex localization that acts on a Bub1-Bub3 complex; as a result, the complex is transported to, or maintained in, a specific location at the kinetochore.
Identifier: GO:1990299
Parent terms: is a protein-containing complex localization; is a protein localization to kinetochore
